Organism: Mus musculus
Source: Mouse Genome Informatics, Mammalian Phenotype annotations of single-gene genotypes

Genes whose perturbation gives this phenotype (26):
- Adcy6 (adenylate cyclase 6): Adcy6<tm2Yich>/Adcy6<tm2Yich> PMID:20466003
- Agtr1a (angiotensin II receptor, type 1a): Agtr1a<tm1Ecl>/Agtr1a<tm1Ecl> PMID:17607364
- Akr1b1 (aldo-keto reductase family 1 member B): Akr1b1<tm1Skc>/Akr1b1<tm1Skc> PMID:10913167
- Bcat2 (branched chain aminotransferase 2, mitochondrial): Bcat2<tm1.2Clyn>/Bcat2<tm1.2Clyn> PMID:17767905
- Clcn5 (chloride channel, voltage-sensitive 5): Clcn5<tm2.1Tjj>/Y PMID:20430975
- Efna4 (ephrin A4): Efna4<tm1.1(KOMP)Vlcg>/Efna4<tm1.1(KOMP)Vlcg>
- Gamt (guanidinoacetate methyltransferase): Gamt<tm1Isb>/Gamt<tm1Isb> PMID:15028668
- Gatm (glycine amidinotransferase (L-arginine:glycine amidinotransferase)): Gatm<tm1.1Isb>/Gatm<tm1.1Isb> PMID:23026748
- Grn (granulin): Grn<tm1.1Aidi>/Grn<tm1.1Aidi> PMID:30271659
- Hras (Hras proto-oncogene, GTPase): Hras<tm2Xbr>/Hras<tm2Xbr> PMID:18483625
- Hsd11b2 (hydroxysteroid 11-beta dehydrogenase 2): Hsd11b2<tm1Yko>/Hsd11b2<tm1Yko> PMID:10074485
- Hsd17b11 (hydroxysteroid (17-beta) dehydrogenase 11): Hsd17b11<tm1.1(KOMP)Vlcg>/Hsd17b11<tm1.1(KOMP)Vlcg>
- Kcnj10 (potassium inwardly-rectifying channel, subfamily J, member 10): Kcnj10<tm1Lst>/Kcnj10<tm1Lst> PMID:19420365
- Mettl16 (methyltransferase 16, N6-methyladenosine): Mettl16<tm1b(KOMP)Mbp>/Mettl16<+>
- Myh1 (myosin, heavy polypeptide 1, skeletal muscle, adult): Myh1<tm1b(KOMP)Wtsi>/Myh1<tm1b(KOMP)Wtsi>
- Nfe2l2 (nuclear factor, erythroid derived 2, like 2): Nfe2l2<tm1Mym>/Nfe2l2<tm1Mym> PMID:11576348
- Ppp3ca (protein phosphatase 3, catalytic subunit, alpha isoform): Ppp3ca<tm1Jse>/Ppp3ca<tm1Jse> PMID:16735444
- Sctr (secretin receptor): Sctr<tm1Bkcc>/Sctr<tm1Bkcc> PMID:17283064
- Scube3 (signal peptide, CUB domain, EGF-like 3): Scube3<m1Mhda>/Scube3<m1Mhda> PMID:27815347
- Slc12a1 (solute carrier family 12, member 1): Slc12a1<urehr3>/Slc12a1<urehr3> PMID:17264314
- Slc14a1 (solute carrier family 14 (urea transporter), member 1): Slc14a1<tm1Ask>/Slc14a1<tm1Ask> PMID:21849488
- Slc5a5 (solute carrier family 5 (sodium iodide symporter), member 5): Slc5a5<tm1b(KOMP)Wtsi>/Slc5a5<tm1b(KOMP)Wtsi>
- Sprr1b (small proline-rich protein 1B): Sprr1b<tm1.1(KOMP)Vlcg>/Sprr1b<tm1.1(KOMP)Vlcg>
- Umod (uromodulin): Umod<Urehd1>/Umod<+> PMID:17264314
- Upk2 (uroplakin 2): Upk2<tm1Tsun>/Upk2<tm1Tsun> PMID:15611339
- urehr1: urehr1/urehr1 PMID:17264314

Phenotype: decreased urine creatinine level
a reduced amount of creatinine in the urine compared to the normal state
Identifier: MP:0011471
Synonyms: reduced urine creatinine level
Parent terms: is a abnormal urine creatinine level
